oxidoreductase activity, acting on single donors with incorporation of molecular oxygen, incorporation of two atoms of oxygen
Xenopus laevis, Gene Ontology annotations

Catalysis of an oxidation-reduction (redox) reaction in which hydrogen or electrons are transferred from one donor, and two oxygen atoms is incorporated into a donor.

Identifier: GO:0016702
Parent terms: is a oxidoreductase activity, acting on single donors with incorporation of molecular oxygen; is a dioxygenase activity
Child terms with annotated genes: 3-hydroxyanthranilate 3,4-dioxygenase activity (1); 4-hydroxyphenylpyruvate dioxygenase activity (3); homogentisate 1,2-dioxygenase activity (1); L-tryptophan 2,3-dioxygenase activity (1); quercetin 2,3-dioxygenase activity (1); acireductone dioxygenase (Ni2+-requiring) activity (1); acireductone dioxygenase [iron(II)-requiring] activity (1); cysteine dioxygenase activity (2); sulfur dioxygenase activity (1); beta,beta-carotene-9',10'-cleaving oxygenase activity (1)
Aspect: molecular function
Evidence codes: IEA electronic annotation

Genes annotated directly: enables, IEA (12):
ado.L, ado.S, alox12b.S, alox5.L, bco1.L, bco2.L, bco2l.L, cdo1.L, cdo1.S, ido2.L, rpe65.L, rpe65.S

Further genes annotated to more specific terms (9):
adi1.L, ethe1.L, haao.L, hgd.L, hpd-like.2.L, hpd.L, hpdl.S, pir.L, tdo2.L
